# HP_PATENT_DUCTUS_ARTERIOSUS_AFTER_BIRTH_AT_TERM

Organism: Homo sapiens
Source: MSigDB 2026.2.Hs, Human Phenotype Ontology

Patent ductus arteriosus after birth at term. Abnormal persistent patency of the ductus arteriosus in postnatal life when birth was at 37 completed weeks of gestation or greater. [HPO_CONTRIBUTOR:DDD_dbrown]

Members (7):
- CCT3 (chaperonin containing TCP1 subunit 3)
- SON (SON DNA and RNA binding protein)
- CALM3 (calmodulin 3)
- ATP6V1E1 (ATPase H+ transporting V1 subunit E1)
- BPTF (bromodomain PHD finger transcription factor)
- FOXP2 (forkhead box P2)
- PSMD12 (proteasome 26S subunit, non-ATPase 12)

Exact source: HP:0011648
